Phenotype: abnormal hair growth
Species: Rattus norvegicus
Database: Rat Genome Database, Mammalian Phenotype annotations
Description: any anomaly in the amount of hair or abnormal onset of hair growth cycle or development, or abnormal hair pattern
Identifier: MP:0002073
Synonyms: coat: hair growth defects; hair growth abnormalities
Parent terms: is a abnormal coat appearance
Child terms with annotated genes: alopecia (4); sparse hair (2); hairless (1); progressive hair loss (2)

Genes whose perturbation gives this phenotype (3):
- Krt83 (keratin 83): PMID:18420582
- Foxn1 (forkhead box N1): PMID:8790387
- Krt87 (keratin 87): PMID:18420582

Further genes annotated to more specific terms (8):
- Aire (autoimmune regulator)
- Dsg4 (desmoglein 4)
- Edaradd (EDAR associated via death domain)
- Gla (galactosidase, alpha)
- Hr (HR, lysine demethylase and nuclear receptor corepressor)
- Krt71 (keratin 71)
- Mecp2 (methyl CpG binding protein 2)
- Vdr (vitamin D receptor)
